Gene set: ketanserin
Species: Homo sapiens
Database: Harmonizome dataset Guide to Pharmacology Chemical Ligands of Receptors
Link: http://www.guidetopharmacology.org/GRAC/LigandDisplayForward?ligandId=88
Set type: ligand (chemical)
Association: receptor-ligand (chemical) associations by expert curation
Measurement: association by literature curation

Genes (15):
HTR7, HTR5A, HTR2A, ADRA1D, HTR1B, ADRA1A, DRD1, DRD5, HTR2C, HTR2B, SLC18A1, HTR1A, HTR1D, ADRA1B, SLC18A2
